# nucleotide-activated protein kinase complex

Organism: Homo sapiens
Source: miEAA, miRPathDB GO Cellular component mature

microRNAs (2):
hsa-miR-548e-5p, hsa-miR-16-5p
